GO term: maturation of SSU-rRNA from tricistronic rRNA transcript (SSU-rRNA, 5.8S rRNA, LSU-rRNA)
Species: Rattus norvegicus
Database: Gene Ontology annotations
Description: Any process involved in the maturation of a precursor Small SubUnit (SSU) ribosomal RNA (rRNA) molecule into a mature SSU-rRNA molecule from the pre-rRNA molecule originally produced as a tricistronic rRNA transcript that contains the Small Subunit (SSU) rRNA, 5.8S rRNA, and the Large Subunit (LSU) in that order from 5' to 3' along the primary transcript.
Identifier: GO:0000462
Parent terms: is a maturation of SSU-rRNA
Child terms with annotated genes: endonucleolytic cleavage in ITS1 to separate SSU-rRNA from 5.8S rRNA and LSU-rRNA from tricistronic rRNA transcript (SSU-rRNA, 5.8S rRNA, LSU-rRNA) (11); endonucleolytic cleavage to generate mature 3'-end of SSU-rRNA from (SSU-rRNA, 5.8S rRNA, LSU-rRNA) (2); endonucleolytic cleavage to generate mature 5'-end of SSU-rRNA from (SSU-rRNA, 5.8S rRNA, LSU-rRNA) (5); endonucleolytic cleavage in 5'-ETS of tricistronic rRNA transcript (SSU-rRNA, 5.8S rRNA, LSU-rRNA) (9)
Aspect: biological process
Evidence codes: IBA biological aspect of ancestor; IEA electronic annotation; ISO sequence orthology

Genes annotated directly (7):
- Gtf2h5 (general transcription factor IIH subunit 5): acts upstream of or within, ISO
- Utp4 (UTP4 small subunit processome component): involved in, IEA
- Ercc2 (ERCC excision repair 2, TFIIH core complex helicase subunit): acts upstream of or within, ISO
- Bysl (bystin-like): acts upstream of or within, ISO
- Utp6 (UTP6 small subunit processome component): involved in, IEA; IBA
- Slx9 (SLX9 ribosome biogenesis factor): involved in, IEA
- Rps19 (ribosomal protein S19): involved in, ISO

Genes annotated directly: involved in, IBA (19):
- Aatf (apoptosis antagonizing transcription factor)
- Bms1 (BMS1 ribosome biogenesis factor)
- Dcaf13 (DDB1 and CUL4 associated factor 13)
- Fcf1 (Fcf1 rRNA-processing protein)
- Heatr1 (HEAT repeat containing 1)
- LOC102548369 (40S ribosomal protein S16-like)
- LOC120093118 (uncharacterized LOC120093118)
- Nol10 (nucleolar protein 10)
- Pwp2 (PWP2, small subunit processome component)
- Rps13 (ribosomal protein S13)
- Rps13l1 (ribosomal protein S13 like 1)
- Rps16 (ribosomal protein S16)
- Rps16-ps7 (ribosomal protein S16, pseudogene 7)
- Rps16l1 (ribosomal protein S16 like 1)
- Rrp36 (ribosomal RNA processing 36)
- Tsr1 (TSR1, ribosome maturation factor)
- Utp25 (UTP25 small subunit processome component)
- Utp3 (UTP3, small subunit processome component)
- Wdr43 (WD repeat domain 43)

Further genes annotated to more specific terms (16):
- Rps21 (ribosomal protein S21)
- Rcl1 (RNA terminal phosphate cyclase-like 1)
- LOC100359505 (40S ribosomal protein S21-like)
- Noc4l (nucleolar complex associated 4 homolog)
- Rrs1 (regulator of ribosome synthesis 1)
- Pop1 (POP1 ribonuclease P/MRP subunit)
- Rpp40 (ribonuclease P/MRP subunit p40)
- Utp23 (UTP23, small subunit processome component)
- Rrp9 (ribosomal RNA processing 9, U3 small nucleolar RNA binding protein)
- Pdcd11 (programmed cell death 11)
- Utp18 (UTP18 small subunit processome component)
- Utp20 (UTP20 small subunit processome component)
- Kri1 (KRI1 homolog)
- Abt1 (activator of basal transcription 1)
- Tbl3 (transducin (beta)-like 3)
- Nop9 (NOP9 nucleolar protein)
